Organism: Homo sapiens
Source: Human Phenotype Ontology gene annotations

Genes with this phenotype in their diseases (8):
- UROS (uroporphyrinogen III synthase): Congenital erythropoietic porphyria (ORPHA:79277, very frequent)
- HMBS (hydroxymethylbilane synthase): Acute intermittent porphyria (ORPHA:79276, very frequent)
- SLCO1B3 (solute carrier organic anion transporter family member 1B3): Rotor syndrome (ORPHA:3111, frequent)
- SLCO1B1 (solute carrier organic anion transporter family member 1B1): Rotor syndrome (ORPHA:3111, frequent)
- CPOX (coproporphyrinogen oxidase): Hereditary coproporphyria (ORPHA:79273, frequent)
- PPOX (protoporphyrinogen oxidase): variegate porphyria (OMIM:176200, 11/11); Variegate porphyria (ORPHA:79473, very frequent)
- GATA1 (GATA binding protein 1): Congenital erythropoietic porphyria (ORPHA:79277, very frequent)
- UROD (uroporphyrinogen decarboxylase): familial porphyria cutanea tarda (OMIM:176100, 1/1)

Phenotype: Porphyrinuria
Abnormally increased excretion of porphyrins in the urine.
Identifier: HP:0010473
Parent terms: is a Abnormal urine metabolite level
Child terms with annotated genes: Increased urine harderoporphyrin level (1)
